# NCIH838

Organism: Homo sapiens
Source: Harmonizome dataset CCLE Cell Line Gene Expression Profiles
Set type: cell line
Association: gene-cell line associations by differential expression of gene across cell lines
Measurement: gene expression by microarray

High expression (566):
FLJ13224, LOC100506834, RPPH1, CATSPERT, H4C4, DENND5B, ERGIC2, NIF3L1, MASTL, C5orf58, SNHG3, H2AC4, VEZT, SPC25, NSUN3, ZNF644, POMP, GLMN, TEX36, SSB, CRIPT, NKIRAS1, HAT1, COPS2, C1orf52,
SNORA72, RPA3, GTPBP4, DNM1L, EXTL2, SGO2, TMED5, METTL6, STXBP3, HDIP1, PFDN4, HSPB3, RWDD3, LOC100506870, SNORA68, TRMT112, GTF3C3, CMC1, RECQL, PHTF1, H3C1, CEP290, SLC22A13, AZI2, RPF1,
SLIRP, EXOSC9, LOC100289361, GTF2B, MRPS18C, DPH3P1, MED21, ZNF35, HTATSF1P2, UQCC3, YARS2, LYRM2, PSMD14, SASS6, LAMTOR5, POLR2K, PTS, UBE2NL, RTP3, NPHP1, LOC100506895, PRDM10-DT, DDX20, JKAMP, HEATR3,
TRMT13, SAMD15, H2AC15, LDHB, SLC39A10, FGFR1OP2, TEFM, NSRP1, SETD6, CENPS, RPS21, INTS13, MMADHC, SELENOF, TAF13, CCDC18, CHMP5, TXNDC9, TMEM170A, PHKA1-AS1, MYLK3, CHCHD5, NOP58, CACYBP, URB1-DT,
CFLAR-AS1, NRAS, SETD9, DPH3, FAM217B, PRPF38B, RBM46, FCAR, C5AR1, NRG4, CCDC91, GNAS-AS1, MTLN, DNTTIP2, H3C2, NDUFB3, RLIG1, SNORA61, NUDCD1, OSER1, RBMXL1, SCARNA2, PTRHD1, NDUFA12, NUP35,
GNG5, CMAS, CISD1, MRPL42, DYNC1LI1, SNX4, GSTM3, SLC35A5, ZNF226, COPS4, TOGARAM2, EIF4E2, ULK4, GOLT1B, H2AC16, RABGGTB, ZNF283, DR1, LOC100147773, METTL18, ZC3H15, SPECC1, MED31, ATF1, MIX23,
FDX2, MRPS28, MRPL47, CEP83, RTCA, MFN1, SNHG10, DCAF13, GDAP2, LZIC, FOXE3, DPH5, SNRPD2, ROMO1, GEMIN6, VPS35, SNORA74A, CCDC77, SUMO1, NIP7, BAD, MRPL20, CENPQ, MORN2, COX7A2,
CIP2A, RPAP2, MRPS35, SNHG7, HELQ, TOR1AIP2, SH3GLB1, CENPL, PYROXD1, SELENOW, ORC3, RAET1E, XCR1, ATP5MJ, SLC25A24, NRBF2, RBM45, RNF7, EEA1, CINP, WDR75, LSM3, SUV39H2, CCDC138, PPIG,
SIKE1, ADAT1, PSMA4, INGX, CASP8, DPPA2, PSMA7, ORC4, GIN1, RSRC1, TAS2R14, CAPSL, AP4S1, PDCD5, PARK7, KLHL42, GNAI3, LOC100506922, MED7, FERRY3, GUSBP5, NIT2, SNORA25, THAP6, CAPN7,
SUSD5, CLCC1, METTL5, NME6, CFAP418, LOC100505664, CKS2, DUSP19, RAB42, BCAS2, CHRNA9, SLC35A3, PRPF18, DCAF6, CCDC150, EFCAB11, C3orf38, SEPTIN10, MAD2L1, GBA3, CLEC2L, TTC33, MPHOSPH6, TRMT10C, METAP2,
SSX2IP, ZNRD2, STAG3L4, COX5B, MYL6, KRT10, HNRNPCL1, HENMT1, ABCD3, KRT10-AS1, PKN2, C19orf53, ZMYM1, AKR1E2, SLC71A1, ISCA1, SUGT1, EMG1, TENT4B, MRPL50, ZNF326, ATP5PB, TIMM8A, TCHH, TMTC3,
RBM7, LOC100507033, RBX1, OXSM, ODF2L, NOC3L, LOC644656, ZMYND11, TIMP4, HTATIP2, DNAJA1, COMMD8, FAM32A, ENKD1, METTL4, TOMM5, LOC100129104, NUF2, LHX4, ETNK1, ENO1-AS1, DHFR2, ARIH2OS, SLC30A8, OR52A1,
SHCBP1, CSE1L, UBA3, CDK5RAP2, SDHB, WDR3, DYNLL1, PRPF40A, TGFBR3, IFT70B, SNORA71B, NUDT5, CKLF, OTUD6B, B9D1, LYSET, H4C2, LVRN, STXBP6, NAE1, OR2B3, CETN3, CENPE, ESF1, RASGRP4,
CSDE1, HHIPL2, ZNF222, TMEM11, ZWILCH, TAF1B, PARPBP, ZNF562, COMMD2, NAA20, COPS3, GREB1L, CEPT1, AKAP10, VTA1, LARP7, GPD2, PP2D1, ASNSD1, MUS81, CDC14A, LPP-AS2, LIFR, SLC22A1, ICMT-DT,
TBK1, CPSF2, TRDMT1, LOC100129361, TXNRD3, CDC7, COA4, NIFK, SMIM20, TMED1, NCAPG, SMIM2-AS1, ACTR6, MRPS22, NDUFAF7, MARCHF7, NSUN6, H1-5, KRT9, IPO8, SLC7A10, IFT43, TYW3, DSN1, LOC728819,
CDC123, CNEP1R1, HCG9, MT1M, EXOSC6, PAK1IP1, ELOC, PDCL, RAP1A, CMSS1, ELP6, DBT, UMPS, ZNF239, COPS5, PDHB, FOXR2, NDUFB1, DCUN1D1, TIMM8B, LOC145845, NBEAL1, UBE2E1, ANO2, SGO1,
LRIG2, TDRD9, AURKA, MYNN, STMN1, PDCD10, LOC100505932, CHML, CEBPZ, TRMT6, KIF5B, LOC100506473, COA5, SVEP1, RAD51AP1, SLC35G2, DDX18, RIT1, LOC541472, PMCH, ATXN3, HEMK2, ZNF765, RPS27A, TOMM6,
IZUMO1, BAG2, ITPR2, FAHD1, ZCCHC4, TANGO6, ARL6IP6, LINC01465, NDUFS5, DMC1, GTPBP8, TSLIG2, DCUN1D4, GPATCH2, LOC339593, FOSB, MYL11, KATNAL1, PSMA3, MRPL1, FKBPL, PET117, TNFAIP1, NYAP1, SLC7A6,
SOD1, CWC22, FRMD6-AS1, ALKBH6, EMC3, CD58, NDUFB7, MAGEC2, GINS1, IFT20, RFWD3, SELENOH, ARPC5, ETFBKMT, OLR1, SLC30A7, ETFRF1, H4C1, SNORD104, CHUK, KARS1, ARL5A, TRAPPC4, STAM2, PTBP2,
THAP1, EVI5, KIN, DPM1, BABAM1, HACL1, GTF2H1, UBE2E2, RIF1, LOC728024, TVP23A, PRTFDC1, PSRC1, JAKMIP3, DDX43, PBK, GCLM, HAUS1, PSMB5, EIF5, RPAP3, ZBED8, FMN2, TNNC1, MTF2,
NXPE3, IFT25, ECM2, CRADD, CPA2, FXR1, LOC645188, MTX2, XRCC4, UQCRQ, ACTL6A, HORMAD1, STK38L, DRAM2, MAN1A2, MAP3K2, RPL5, C2CD5, CTNNAL1, SRARP, PGGT1B, MRPL30, HACD1, MAPDA, ORC6,
TTK, LOC100507670, AP1M2, WWC2-AS2, CCNA2, LOC100132891, PET100, WARS2, THUMPD3, MRPL53, NOP10, KGD4, PPEF1, BBIP1, DNAAF4, MTUS2, RARS1, CIDEA, DPY19L4, LOC100506691, TBC1D29P, MORC1, GMNN, ASF1A, GADD45GIP1,
GABARAPL2, TRA2B, MRTO4, SLC6A16, ZFP1, ZNF561, PPIL4, ARIH2, CKAP2L, SCFD1, TCEAL9, SLC25A32, EEF1AKMT2, ARL6, PEX39, TIGD7

Low expression (423):
BTBD2, TMEM175, LAMP1, IST1, GSTZ1, CLEC1B, SLCO1C1, IL4I1, TDRP, EDA2R, AMPD1, CAMKK2, TMEM217, FCSK, TPT1-AS1, KRCC1, TMEM255B, SFTA3, RUSF1, CLTC, SDS, COMT, AARS1, SPRN, RNF187,
ETNPPL, DBH, SCAMP4, TP53I13, DGLUCY, MMAB, BCKDHA, GLG1, OS9, FLJ22184, ITLN1, USP20, DCAKD, PLEKHH3, AVPR1B, SRP68, NR1D1, CIC, SRRM3, KLHL3, PNLIPRP1, LOC100505478, RPGRIP1, CD33, SGIP1,
NCAN, ATP6AP1, SCML4, PLD3, MYOZ1, GANAB, LOC285819, SLC6A3, KRABD1, PIK3C2G, TAFAZZIN, C4orf17, PLXNB3, TYMSOS, BTN3A1, LSAMP-AS1, BORCS6, TPP1, FBXW4, OR8B2, NPAS4, SNX24, LMTK1, LOC151484, SLC38A10,
FBXL15, COG4, PSTPIP1, CACNA1H, AGGF1, PARP16, GRN, TM9SF2, TEF, MAML1, C20orf144, NMNAT1, SLC47A2, ZNF76, RPTOR, RNPEPL1, PCDHB3, CX3CR1, RHD, SF3B3, CCDC92, LOC440981, ITGA10, POM121L9P, YBX2,
BSG, PRSS58, TTC13, PLA2G2E, KATNIP, SYNDIG1L, LOC100129620, HNRNPUL2, MON1B, GPATCH8, SRRM2, POU5F2, EP400, ENDOV, SCN1A, PLPPR1, PCDHB11, BICDL1, LINC00487, MEP1A, ASNS, TMEM129, PRLH, KAT8, S1PR2,
SCGB1A1, ELMOD1, CHRNA6, STK11, DOP1B, ATP6V0C, ABCB11, LRRC8A, MLXIP, LOC100507477, AP1G1, HLA-G, PRSS55, LRRC45, TMIE, HYKK, NELL1, ZNF253, SLC67A1-AS, HMHB1, PIGG, NDUFV3, DDB1, SEC16A, FMO4,
CLCN7, VRTN, ARMC7, UBE3B, MTCL3, OSBP, ZNF236, GPR27, EEPD1, LINC02860, BHLHE22, ZNF329, CFAP410, SEMA7A, PML, FDFT1, TOP3B, LOC100506374, KDM4A, PPP1R3A, FBXL7, SH3YL1, TRPV2, ZNF839, MAU2,
KCNQ1OT1, TGM6, PMEL, TMEM250, RBFOX3, CNGA4, MFSD6, DMRTB1, IL2RG, ZC3H7B, SPEM1, TLN2, SCAF1, FAM234A, CTNNBIP1, DNAAF10, CDH12, GPT, CD226, FCN2, VN1R2, GABRA2, FBRS, ALDH6A1, CROCC,
BIN2, CHL1-AS2, BPIFC, RTN4RL2, MOB3A, TP53INP1, RHBDL1, CPLANE2, CAPN15, PIGR, STK24, CHAC1, MGRN1, PMCHL1, ADCY5, WDTC1, TMPRSS6, PUM1, PAQR8, GNAZ, LRRC3, CHRNA4, PPP1R3F, GGA3, MMP17,
P2RX6, GAS2, TRPC2, HS1BP3, LSS, GDPD3, PCYOX1L, CEP131, HADHA, SETD1B, INTS9, CLEC4D, OR2L1P, HOXC4, FICD, DEXI, CYP4X1, ACAD10, SRGAP3, AP1B1, DCANP1, DCT, PPIC, RTL5, TMEM74B,
ZFP2, TBC1D10B, GTF3C1, ZZEF1, FSCB, PPP1R7, MIF4GD, SSR4, INTS15, KASH5, KSR1, HNF4A, LMNTD2, CIDEC, PARP6, RIMBP2, GRK4, PSORS1C3, DBNDD1, SH3BP5L, CD82, DGCR2, AP3D1, VNN1, HUWE1,
WDR81, PROP1, RAB9BP1, TMEM62, OTX1, TCN2, LAIR2, TCP11L2, PHC2, GPR32, CRTC1, IRF2BP2, RSPO4, ZPBP2, ATP2A2, CLN3, RNASET2, ANAPC2, KLHL22, MIA3, REC8, ATP9B, ARFGAP2, EDN3, RSPH6A,
SLC24A1, WBP2, RASGEF1B, SLC51A, LILRB4, P4HB, SEPTIN12, SSX1, ZNF254, RBM23, MOS, DELEC1, MOGS, LOC100507461, RUFY1, EEF2, ZNF598, AGPAT3, GTPBP1, TXNIP, IGLL3P, GARS1, NSDHL, APOB, CLEC4M,
MIPEP, CLEC5A, TRIM8, TMEM120B, LEMD1, ZER1, SIGLEC1, MARCHF9, CPNE7, INSIG1, ESYT1, TRAJ41, ARL8A, HNRNPA0, SCNN1A, ALDH18A1, PPA2, NFKBIE, KIF13B, GIGYF2, CHRNB4, MIA2, NLRX1, PPP1R10, SPPL3,
BMF, BTLA, AKAP6, ZMIZ2, DHX38, GSG1L, ZIC3, GTSF1L, THRA, KDM6B, C5AR2, PILRA, NIPSNAP1, FAM135B, RCSD1, TSSK3, PDIA4, RALGPS1, TMEM214, DEFA5, NKX3-2, GAL3ST4, FAF2, GUSB, BTN1A1,
LOC100506289, DDX42, TAF6, PAQR4, LINC00545, MLLT3, YIPF3, CNDP2, CACNA1A, TMEM63B, MEI1, SPAM1, SLC13A3, SRPK3, TGOLN2, ARHGEF7, MVK, MYADML2, MPEG1, ANO6, KHDRBS3, EXTL3, ARMC12, SON, TBC1D24,
TFEB, TMEM94, PGBDF, DCAF7, CARINH, LGALS8-AS1, WDR49, CFAP206, CDH10, MNX1, HSD3B7, SCN7A, LILRB3, TIE1, C3orf49, LRRC14, DCHS1, FN3KRP, DHX58, ADCY1, RNF208, LEMD2, GRIN1
